ADD1
Homo sapiens, miEAA, miRTarBase mature

microRNAs (60):
hsa-miR-106b-5p, hsa-miR-1237-3p, hsa-miR-1248, hsa-miR-128-3p, hsa-miR-17-5p, hsa-miR-193b-5p, hsa-miR-20a-5p, hsa-miR-20b-5p, hsa-miR-216a-3p, hsa-miR-221-3p, hsa-miR-222-5p, hsa-miR-24-3p, hsa-miR-27a-3p, hsa-miR-27a-5p, hsa-miR-27b-3p, hsa-miR-298, hsa-miR-3074-5p, hsa-miR-3143, hsa-miR-3158-5p, hsa-miR-3170, hsa-miR-320a-3p, hsa-miR-320b, hsa-miR-320c, hsa-miR-320d, hsa-miR-33b-3p,
hsa-miR-3614-3p, hsa-miR-3619-3p, hsa-miR-3681-3p, hsa-miR-371a-3p, hsa-miR-371b-3p, hsa-miR-4429, hsa-miR-4473, hsa-miR-4671-3p, hsa-miR-4684-5p, hsa-miR-4691-5p, hsa-miR-4722-3p, hsa-miR-4724-3p, hsa-miR-4731-5p, hsa-miR-513a-5p, hsa-miR-515-3p, hsa-miR-519d-3p, hsa-miR-519e-3p, hsa-miR-520f-5p, hsa-miR-543, hsa-miR-591, hsa-miR-6512-3p, hsa-miR-660-3p, hsa-miR-6720-5p, hsa-miR-6727-3p, hsa-miR-6743-3p,
hsa-miR-6747-3p, hsa-miR-6749-3p, hsa-miR-6792-3p, hsa-miR-6849-3p, hsa-miR-6855-5p, hsa-miR-6868-3p, hsa-miR-7152-5p, hsa-miR-7155-5p, hsa-miR-93-5p, hsa-miR-942-5p
